Organism: Homo sapiens
Source: Harmonizome dataset DrugBank Drug Targets
Set type: drug
Association: protein-drug associations by manual literature curation
Measurement: association by literature curation

Genes (4):
CYP3A4, SLC22A11, SLC22A6, SLC22A8

Gene list: Doxycycline
Tetracycline in which the 5beta-hydrogen is replaced by a hydroxy group, while the 6alpha-hydroxy group is replaced by hydrogen. A semi-synthetic tetracycline antibiotic, it is used to inhibit bacterial protein synthesis and treat non-gonococcal urethritis and cervicitis, exacerbations of bronchitis in patients with chronic obstructive pulmonary disease (COPD), and adult periodontitis. (Chemical Entities of Biological Interest Ontology, CHEBI_50845)
Link: http://www.drugbank.ca/drugs/DB00254
